HuGE Navigator Gene-Phenotype Associations
Organism: Homo sapiens
Source: Harmonizome
Gene-phenotype associations extracted from published GWAS by automated text-mining

## Muscular Dystrophy, Emery-Dreifuss
Genes: FHL1, ISL1, MYH7

## Neonatal Abstinence Syndrome
A withdrawal disorder that is characterized by a group of problems that occur in a newborn who was exposed to addictive illegal or prescription drugs while in the mother's womb or postnatally following the discontinuance of drug treatment. (Human Disease Ontology, DOID_9828)
Genes: ABCB1, COMT, DRD2, OPRM1

## Cerebral Hemorrhage, Traumatic
Genes: APOE

## Bulbar Palsy, Progressive
Genes: APOE, KEAP1, NFE2L2, UBQLN1

## Cystitis, Interstitial
Genes: ADRA1D, ADRB2, ADRB3, IL4, IL4R, SCN9A

## Overdose
Genes: CYP2C19, CYP2C9, CYP2D6, GSTM1, GSTP1, GSTT1

## Hypertrophy, Right Ventricular
Genes: HIF1A, MTHFR

## Odontogenic Tumors
Genes: BIRC5, IL1A, IL1B, PTCH1, PTCH2, SUFU

## Anemia, Hemolytic, Congenital
Genes: UGT1A1

## Catastrophic Illness
Genes: COMT

## Retroviridae Infections
Genes: EZH2, NKX3-1, RBFOX2, RNASEL, XPR1

## Odontogenic Cysts
Genes: IL1A, PTCH1, PTCH2, SUFU

## Myositis Ossificans
A myositis that is accompanied by ossification of muscle tissue or bony deposits in the muscles. (Human Disease Ontology, DOID_668)
Genes: ACVR1

## Fetal Nutrition Disorders
Genes: APOE

## Carcinoma, Neuroendocrine
Genes: EGFR, ELAVL4, FGFR4, KRAS, MEN1

## Heart Failure, Diastolic
Genes: ACE, AGT, AGTR1, IL10, MYBPC3, SPP1

## Acidosis, Lactic
Genes: ABCB6, IL10, POLG, TNF, TNFRSF8

## Thanatophoric Dysplasia
An osteochondrodysplasia that results_in short arms and legs with excess folds of skin. (Human Disease Ontology, DOID_13481)
Genes: FGFR3

## Short Bowel Syndrome
Genes: ATG16L1, IL23R, NOD2

## Dental Pulp Diseases
Genes: CD14

## Thymus Hyperplasia
Enlargement of the thymus. (Human Phenotype Ontology, HP_0010516)
Genes: CTLA4

## Heart Neoplasms
Genes: DNMT3B, MMP13, MMP7

## Retinal Hemorrhage
Hemorrhage occurring within the retina. (Human Phenotype Ontology, HP_0000573)
Genes: ARMS2, CFH

## Chylothorax
Accumulation of excessive amounts of lymphatic fluid (chyle) in the pleural cavity. (Human Phenotype Ontology, HP_0010310)
Genes: FLT4, FOXC2, ITGA9, ITGB1

## Condylomata Acuminata
Genes: CCR5, HLA-DMA, HLA-DMB, HLA-G, IFNG, TP53

## Aortic Stenosis, Supravalvular
Genes: ELN, SERPINA1

## Encephalitis, Japanese
Genes: SOD1, TNF

## Auditory Perceptual Disorders
Genes: APOE, CHRNA7, DRD4

## Multiple Acyl Coenzyme A Dehydrogenase Deficiency
Genes: ABHD5, CPT2, ETFDH, PNPLA2, SLC22A5

## Fluorosis, Dental
Genes: AMBN, BGLAP, COL1A2, ESR1, MPO, PTH

